Set: Methoxsalen
Species: Homo sapiens
Database: Harmonizome dataset CTD Gene-Chemical Interactions
Link: http://ctdbase.org/detail.go?type=chem&acc=D008730
Set type: chemical
Association: gene-chemical associations by manual literature curation
Measurement: association by literature curation

Genes (37):
ABCC4, AHR, ATM, ATR, BAX, BCL2, BHLHE40, BIRC5, BRCA1, CASP3, CASP8, CASP9, CDKN1B, CES2, CHEK2, CYP1A1, CYP1A2, CYP1B1, CYP2A13, CYP2A6, CYP2C9, CYP2D6, CYP2E1, CYP3A4, H2AX,
HAL, NR1I2, PARP1, RB1, SLC22A1, SLC22A2, SLC22A5, SLC22A6, SLC22A8, SLC2A9, TNF, TP53
